Organism: Homo sapiens
Source: miEAA, miRTarBase mature

microRNAs (43):
hsa-miR-219a-5p hsa-miR-6747-3p hsa-miR-6766-3p hsa-miR-526b-5p hsa-miR-26a-5p hsa-miR-6720-5p hsa-miR-508-3p hsa-miR-17-5p hsa-miR-4797-5p hsa-miR-196a-3p hsa-miR-222-3p hsa-miR-5584-3p hsa-miR-4782-3p hsa-miR-4780 hsa-miR-508-5p hsa-miR-519d-3p hsa-miR-4311 hsa-miR-155-5p hsa-miR-6849-3p hsa-miR-93-5p hsa-miR-26b-5p hsa-miR-939-3p hsa-miR-6512-3p hsa-miR-4722-3p hsa-miR-4693-3p
hsa-miR-130b-5p hsa-miR-20a-5p hsa-miR-3187-5p hsa-miR-6780b-3p hsa-miR-612 hsa-miR-20b-5p hsa-miR-661 hsa-miR-6860 hsa-miR-623 hsa-miR-106b-5p hsa-miR-574-5p hsa-miR-4445-5p hsa-miR-6727-3p hsa-miR-766-3p hsa-miR-5586-3p hsa-miR-5189-5p hsa-miR-1285-3p hsa-miR-759

microRNA set: SSH2
